Organism: Saccharomyces cerevisiae
Source: YeastEnrichr library GO Biological Process 2018
Set type: genes annotated to a Gene Ontology biological process

Genes (10):
- ADE1 (phosphoribosylaminoimidazolesuccinocarboxamide synthase)
- ADE13 (adenylosuccinase ADE13)
- ADE16 (bifunctional phosphoribosylaminoimidazolecarboxamide formyltransferase/IMP cyclohydrolase ADE16)
- ADE17 (bifunctional phosphoribosylaminoimidazolecarboxamide formyltransferase/IMP cyclohydrolase ADE17)
- ADE2 (phosphoribosylaminoimidazole carboxylase ADE2)
- ADE4 (amidophosphoribosyltransferase)
- ADE6 (phosphoribosylformylglycinamidine synthase)
- ADE8 (phosphoribosylglycinamide formyltransferase)
- HPT1 (hypoxanthine phosphoribosyltransferase)
- XPT1 (xanthine phosphoribosyltransferase)

Gene set: IMP biosynthetic process (GO:0006188)
